Organism: Homo sapiens
Source: Enrichr library Rare Diseases GeneRIF ARCHS4 Predictions
Set type: genes associated with a disease
Resource: https://www.ncbi.nlm.nih.gov/gene/about-generif

Genes (200):
ABCA3, ABCC1, ACIN1, ACTN1, ADAMTS1, ADGRA2, ADGRF4, ADGRF5, ALOX5, ALS2CL, AMOTL1, ANXA11, ARAP1, ARHGEF2, ATP11A, ATP2B4, C1orf116, C7, CAPN1, CAPNS2, CAV1, CAVIN1, CD177, CD248, CD81,
CD9, CDH3, CERS3, CHPF2, CITED2, CKAP4, CLCA2, CLDN18, CLIC5, CNN2, CNOT12, COL12A1, COL16A1, COL17A1, COL6A2, COL6A3, CTDSP1, CTNND1, CTSH, DLC1, DSC1, DSC3, DSG1, DSG3, DUOX1,
DUOXA1, DUSP7, DYSF, EFEMP2, EHBP1L1, EHD2, EIF4G1, EMP2, EPAS1, EVC, EXT1, FBLN1, FBLN5, FLII, FMO2, FOLR3, FOSL2, FRMD6, GAS6, GATAD2A, GJB3, GJB5, GNAI2, GRHL3, GRN,
HAS3, HDAC7, HDLBP, HEG1, HK3, IFFO2, IGF2R, IRF6, ISY1-RAB43, JUP, KANK2, KIF13A, KRT14, KRT5, LAD1, LAMA2, LAMB2, LAMC1, LIMA1, LMNA, LMO7, LRP1, LRP10, LTBP4, LUM,
MAP3K6, MCEMP1, MFN2, MGAT1, MICAL2, MICALL1, MINK1, MLLT1, MMP8, MRC2, MRGPRF, MXRA5, MXRA8, MYH9, MYL9, MYLK, MYO1B, MYO1C, NBEAL2, NCOR2, NDST1, NECTIN1, NIBAN2, NUCB1, OSCAR,
OSR2, PACSIN2, PADI4, PALM2AKAP2, PDGFRB, PERP, PGLYRP1, PHRF1, PKP1, PLA2G4F, PLBD1, PLXNB2, PNPLA6, PTK7, PTPN21, PXN, RARG, RBMS1, RETN, ROS1, RTKN2, RXRA, S100A11, S100A8, S100A9,
SDC1, SEC16A, SEC61A1, SERINC2, SERPINB13, SERPINB5, SFN, SFTPA1, SFTPA2, SFTPB, SFTPC, SFTPD, SH3BP5L, SH3PXD2A, SHC1, SLC12A4, SLC34A2, SLC38A2, SLC9A1, SMTN, SNX18, SNX33, SSTR1, STK24, STOM,
STXBP2, TANC1, TAOK2, TBC1D2, TBC1D2B, TFE3, TLN1, TMBIM1, TMEM100, TMEM127, TNFRSF1A, TNS1, TNS3, TPM4, TRIM29, TWIST2, UPF1, USP53, VASP, WWC2, YAP1, ZDHHC5, ZDHHC7, ZNF750, ZYX

Gene list: Superior vena cava syndrome
